microRNA set: RP11-407G23.3
Species: Homo sapiens
Database: miEAA, NPInter mature

microRNAs (10):
hsa-miR-1306-3p, hsa-miR-130a-3p, hsa-miR-216a-3p, hsa-miR-23a-3p, hsa-miR-23b-3p, hsa-miR-23c, hsa-miR-329-3p, hsa-miR-362-5p, hsa-miR-3681-3p, hsa-miR-760
